Organism: Caenorhabditis elegans
Source: Gene Ontology annotations
Aspect: biological process
Evidence codes: IGI genetic interaction; IMP mutant phenotype

Genes annotated directly (2):
- gcn-2 (Eukaryotic translation initiation factor 2-alpha kinase gcn-2): involved in, IGI with isp-1, clk-1 (happens during cellular response to stress; has input hsp-60) PMID:22719267; IMP PMID:23692540
- pek-1 (Eukaryotic translation initiation factor 2-alpha kinase pek-1): involved in, IGI with gcn-2, gsp-1 (has input eif-2A) PMID:22719267

Further genes annotated to more specific terms (1):
- impt-1 (Protein IMPACT homolog)

GO term: regulation of cytoplasmic translational initiation
Any process that modulates the frequency, rate or extent of cytoplasmic translational initiation.
Identifier: GO:1904688
Parent terms: is a regulation of translational initiation; is a regulation of cytoplasmic translation
Regulates: regulates cytoplasmic translational initiation
Child terms with annotated genes: regulation of cytoplasmic translational initiation in response to stress (1)
